Organism: Homo sapiens
Source: DIANA-TarBase v9 (part 3 of 3)

Targets supported by HITS-CLIP, PAR-CLIP, continued:
RABGGTA SMG1 SEC16A PARK7 SLC39A14 TRAPPC8 SLC16A14 PDLIM5 HCN4 COL18A1 HLA-B RNF122 ATOSA UNC5A MTX3 SUSD6 LAMTOR1 CEMIP2 PRPF6 LMTK1 YWHAE SLC23A2 TCP11L1 PBRM1 CYP1B1
XRCC5 CHTF18 CDK1 DDX47 GABARAP PSMB1 DLG3 CTCF C8orf58 RBFOX2 SETD5 EDARADD ATP2B1 TIA1 C22orf39 RAP1GAP2 SAMTOR MYH9 RAB11B NR2F6 LIG1 MYD88 MAPKAPK2 MDH2 CLSTN3
SEC11A RAD54L2 CIZ1 POM121C RAD21 KCNN4 GNB1 UBE2W BBC3 RDH11 SENP5 CLCC1 PAX9 CASP1 PPFIBP2 THEM6 DEPDC1B PIGS DNAJB11 NOTCH1 ARFGAP3 SLC11A2 PINK1 SUPT6H USP9X
PI4K2B ELF4 PDCD11 PPP3CC PPM1A DAPK3 SLC20A2 APOBEC3C RASGRF1 RABGAP1 RPP25 CD46 HCN3 LPCAT3 NFATC2 SLPI MAP2K3 MRPL4 KLF5 SLC35A3 MBD5 DSG2 ZNF212 CSF1 RUSC1
POGZ MBD1 ENTPD4 ATP6V1A TMEM87A PCDHA9 POGK LRRC7 TRIB1 PAF1 TBL1XR1 B4GALNT4 ZNF574 FZD8 NDST2 ATP13A2 NONO CAMKK2 TPCN1 SLC38A2 FBXL18 PDE4A TCF25 CUEDC1 ARNT
AP2M1 OGT SURF4 CASKIN2 CDC42EP1 TMEM60 TRAF2 PTPRA NHERF1 TUBA1A AMACR POLH ECH1 DMTF1 CPEB2 CYP26B1 WRNIP1 MGAT4B SLC3A2 KAT6B HDAC7 RFT1 ZHX1 CYB5R4 FOSL2
LRP10 GRIN2B GRIA3 CEP131 MOCS3 ITM2C RBM39 RNMT HERPUD1 HMG20A PTAR1 RPL19 GPD1 TNK2 SLC67A1 EDC4 TMEM170A ANTXR1 SHISA4 ACP2 PHAX PAFAH1B1 RAB40C HADH GPRC5C
DNMBP FLNB PDE3B ST3GAL1 PCDHA10 ABCC10 ARID5A RNF44 ABCA2 SLC49A4 GGA3 RPP14 TBPL1 NEO1 IER2 SLC35C1 SLC67A2 MED13 RRP1B TMTC2 TRIB3 SGSH SH3BP4 SOX12 SOCS6
EIF4A1 CENPP SDF4 SLC15A4 SULF2 SCAF1 PABPC4 SDHC MBOAT7 CDC5L ODF2 SBNO1 ANXA7 EXOC5 CSNK2A1 CNKSR3 EIF4ENIF1 RELN ATP2B4 SNX16 ISG20L2 MEOX2 DUSP7 MAPK7 SLC27A4
RSPRY1 AKAP9 CA12 SLC35H1 LAMP2 KNL1 ESCO2 GNAQ RAF1 ZNF592 LIN7C SREK1 TMEM44 NISCH SLF2 UBE2I SLC30A5 PSMB8 SDCBP JPT1 TBC1D25 C5orf24 H2BC10 AARS1 TMEM18
SNX6 HECTD1 PRPF8 FOCAD ARAF RTEL1 ADAM10 ADISSP AFTPH HES1 ELL GNAI2 MANF AMOTL1 ERGIC1 HCFC1 SH2B1 ALG12 PSAP PPP1R15B BRD4 SPTBN1 TRPC5 STAT6 PRRC2C
CGREF1 REXO2 RNF181 CDK12 TEX10 RNF166 SYT5 KIRREL1 TRAF7 ACTN3 RASSF5 SUN2 DCAF5 RAI1 CLPB MPV17 UBE2D3 UQCRB C2CD3 KIAA0825 ATP10A FAM8A1 DUS4L TFAP4 UGT8
VAC14 PDGFA TXNL4B HJURP RPL32 CPTP PTPRJ CDK2 NCAPD3 STEAP3 P2RY11 CRLF3 SMC2 GNB2 STK38L NYAP1 EVA1B TRIP10 NICOL1 MPC2 AKAP1 EPHX1 PELP1 GFOD1 ARCN1
ANKRD12 MANBAL SYN2 MYL6 ATP6AP1 TLE4 MMP3 CREBL2 SLC61A1 JOSD1 INPPL1 TRIP6 AHSA1 VCAN DROSHA FAM89A P4HB RNF144B ZNF431 FBXO28 MARCHF6 ELF2 MPHOSPH9 GFAP UTP25
ATAD2 YTHDF3 LCP1 ZBTB7B CIART ANK3 SRPRB FBXO31 OSBP MED25 IL6ST CBL TMEM145 SF3B1 CLASP1 RIMS3 TEAD1 LRPPRC TMEM154 RPS6KB1 FADD AKR1A1 ARL6IP6 CTSL PSMD2
LAPTM4B MDM4 MAP4 RO60 UBQLN1 CEP250 SAFB TNFAIP3 MKNK1 WWC2 ACOT11 ATXN7L3 PSMD10 PLBD2 UBE2B EEF1AKMT4 EREG SMDT1 BCR ANXA2 ZBTB47 CCND3 GINS2 ARHGEF11 CYB561
PREB IST1 RUNX1T1 CHP1 TFRC KLHL11 PIGM PSME3 ZRANB1 RMDN3 STRN3 PRMT2IP POLR1B MGLL RNF168 HDAC11 NPAT DESI1 SLC26A6 TSR1 MGAT2 COL6A2 HAUS2 PALLD METTL8
NR1D1 DHX30 ZNF518B OTX1 VSIR PCGF2 CBX6 TENM4 PPM1E PHF13 KANK1 MFAP3L SEL1L TMEM138 ADI1 ARMC1 LIPE RND3 PIAS1 CAMK4 AZI2 CLPTM1L DDAH1 INO80 TAGLN2
MELK HELLS SLC39A9 ZBTB6 FGFR1 TPK1 SPATA2L ORC5 BNIP2 RPP30 RAMAC WDR13 NCOA2 NSUN3 CHERP MGA SLC38A7 RARG ARAP1 ARIH1 ARMH3 RC3H2 ANKLE2 TMSB4X NOL9
ASCC3 TKT GTF3C4 LZIC AIMP2 SF3B3 RBM12 UROD ZFP36L2 RBM33 ACVR1 RGMB KIF3B NNT KLHL26 ZNF318 TXNDC5 TFPI SLC2A6 SHROOM3 SKP2 SLC7A6 TEF LRP1 KPNA1
MTHFR RORA M6PR CDYL HELZ CLIP2 SCAMP1 CHD9 APP SFXN1 MIA3 ENSG00000251357 DNAJC24 PGM3 SLAMF7 SCAF11 TTI1 B4GALNT3 PIK3C2B PLEKHG5 ZNRF3 TMEM250 XPO1 TMEM214 TMEM35B
LRRC8A UBE4B H2BC4 MRTFA DCTN4 PACC1 MTDH ETNK1 CNN2 TEDC2 GATAD2B ATG9A OS9 PDZD8 SPPL2B SNN APH1A NCOA3 ADK PURB RPL23 ANLN STAT3 HAPSTR1 DCPS
RADIL RACK1 FAM168A TMEM147 AARS2 PABIR2 HARS2 LMAN2L TOP1 SMPD1 ZC3H6 GNB4 SLC39A1 COPB1 ISYNA1 PLCE1 NUTF2 PRKD3 POLDIP2 LONP1 ERC1 SPECC1L EPPK1 CPNE3 WSB1
GIGYF1 C1orf21 ADD2 TMEM127 ZNFX1 ZBED6 SLC5A3 CD47 SENP2 HMCES SYNRG ATR GXYLT1 ZBTB44 HSPA2 PTBP2 PPP2CB PRSS3 BRMS1 SHISA5 XRN2 CUL4A AGRN GTPBP4 CDCA4
TIPARP CRYBG1 ZFYVE26 NDUFC1 TBC1D24 CREBBP APLP2 KLHL9 TMC6 DERL1 SRSF11 MTFR1L PEBP1 RSAD1 SLC75A1 G3BP1 TERF2IP HMGCS1 IKBKB STARD3NL PGAM5 RAD50 SMARCA5 F2RL1 ZNF514
ICMT PUF60 PRKCD SLC44A2 DCHS1 RFX1 RPUSD1 RACGAP1 MYRF MCM7 FAM89B MARS2 GRK3 MCTP2 TARBP2 G2E3 RAB5C KARS1 RALGAPB BRF2 PIP5K1A DSTYK SNX25 CERT1 ACIN1
PMP22 VDAC3 GRN EIF5A USF3 ACTG1 OGFOD1 NSF TFPI2 EIF3D BTN3A1 TCIRG1 SCRIB LPGAT1 ATG4B TRAPPC1 HSPA12A OTUD7B BAG5 TMPPE MTPN RAN RPLP1 ESRRA DAP3
FADS1 ZNF507 ATG14 MYO9B MAP1B PKP1 VCP BTBD9 PPIG KLHL18 NDRG1 ADH5 ABCC3 ERMP1 SNX3 BRD2 STAG1 PSMA4 TUT1 EFNB2 NCOR1 ETV3 FGF9 TIMP2 SERF2
SLC41A1 CYP1A1 TMEM109 SALL3 CIDEB SCAF8 ZNF362 DNAJA3 CASP2 SAMD4B GNA13 NFIA APAF1 SAE1 ELP3 MCOLN1 WWP1 HNRNPA2B1 FGFRL1 FANCM MCRIP1 TRIP11 OLR1 CDH1 TPCN2
CNBP RNF43 RANBP9 GFOD2 CXCL1 FAM222B P2RY2 OXA1L KPNA6 SNIP1 ACSL5 DCAF7 CTDSP1 GABPA TNRC6B MRPL20 MAP3K4 SESN1 IRF2BP1 EIF3A YARS1 PCDHA12 PIGO LTBP1 NRP2
CAMSAP2 NASP GAS6 PXMP4 ANKHD1-EIF4EBP3 RTCA LRFN4 MOSPD1 ADNP BARD1 CAMKMT RUSC2 DELE1 SMCR8 LATS1 HIP1R ZMYM3 PLEKHM2 PRKAB2 PACSIN3 MYBBP1A AMIGO2 DDX24 TMEM59 NUMA1
INPP5B TBC1D20 MAP2K1 BICD1 SAMD1 PRICKLE2 SNX33 RAP1GAP TRAM2 BOLA3 LTBP3 GPN1 PHF12 DMTN IL6R GSE1 SSU72 SMARCD2 DPF3 KPNA5 DIDO1 PAN3 LARP4 AKIRIN2 PAQR6
SNTB2 AQR MORC3 ANAPC11 DHRS13 VLDLR PDLIM2 DUSP4 SERINC3 NAP1L4 CNPPD1 ARRDC4 ACTN1 CCT4 KBTBD11 PDAP1 CDK10 ZFX MAB21L1 CA8 RMND1 FITM1 GPR180 ASPH PEX19
UBE2Z TRIM9 CROT NECAP1 SCAF4 ALDH16A1 WNK2 KEAP1 GATA6 SCOC ANKRD11 ZNF148 CDIPT PDRG1 CS ATP8B2 LARP1 NHERF2 HSPH1 JMY LSM14A RETSAT POLD1 OGDH ITPKB
AURKAIP1 GHITM TEP1 E2F2 DIP2A SYDE2 TAP2 FRAS1 TARDBP GIT1 SLC35A4 SZT2 PLXNA2 RNF139 ASB3 BRCA1 KXD1 MICOS10 ZBED4 PLAGL2 ADGRG1 EMB ENSG00000270299 APH1B TRRAP
BTBD3 EXOSC6 TESK2 DNAJC5 PRADC1 DENND11 RDH10 ZRANB2 SLC25A40 CBFA2T3 MAGED1 NAA60 GTF2H1 WNK1 SNRNP200 POLR1C BPTF POLE HUWE1 MKRN1 WBP1L MKLN1 ACAP3 CTNNB1 BZW1
CREBRF NOL6 ADCY1 RAP2C TRAPPC4 KMT5C HAUS3 NCS1 CEPT1 IL4R KHNYN RTF1 NEMP1 ZNRD2 ENC1 ACBD5 TIAL1 PTPN23 POLR1A ATP5PD PLPP1 GALNT1 NNMT COQ5 KIF3C
CSNK1D WAPL SRSF2 SLC35E2B DNM1L TXNDC16 GABPB2 DNAAF5 KLHDC3 USP10 ACSL4 TUBGCP2 GMPPB TOR1AIP2 FXR2 CSDE1 RNF24 SSRP1 PDHB PRKAR1A CTTNBP2 ZBTB33 CITED2 HS6ST3 FRYL
LMNB2 MCM5 SMAD1 KCNA3 SP100 CAAP1 TM7SF3 MARVELD1 NELFA ARFRP1 TLN1 TMEM167B ERF C5orf22 SNRPB RMDN2 SH3BP5L RAB10 KDM4A JPT2 NUP160 ARHGAP21 NSD2 LURAP1L PSMD5
FAM20C ATP6V0B COLGALT1 MALSU1 HLA-C NOTCH2 SNRNP48 SDHA RANBP3 ATP5F1A SAR1B DNM2 POC1B-GALNT4 ABI2 PCDH9 AKT1S1 PCMTD1 WDR11 CHMP3 EPHA1 VAPB LMO4 TLE3 SRSF5 PCYOX1L
MED28 GMEB1 TMEM101 WWTR1 NR3C1 ZNRF2 KMT2B ALCAM BLVRB BMAL2 EPM2AIP1 ATRX CTNND1 SON SEH1L CPOX EIF6 DAXX NUPR1 POLDIP3 ZDHHC7 DCUN1D2 PBK CDC25B ACSL3
SLU7 SPATA2 ASH2L MYO1D DOCK1 CSTF1 SLC25A37 PTPRU TMEM248 BMI1 HNRNPA0 EXOC8 GJA1 CSNK1G3 AFF4 BUB3 MCM2 TSPAN14 SRM MMP14 ANKS6 MYO19 MLXIP ZBTB10 WNT7B
SLC25A22 TRIP12 NFIX AP2A1 MMACHC EEIG1 TSLIG3B QARS1 ENTPD2 ATP6V1H NFIB FRS2 ZNF585B AMZ2 SNCG ADAR DHX8 TOE1 ZFAND5 SLAIN2 PIGT EPHA7 TENM2 SEC23IP FBXL4
ARHGEF12 PDK3 MBNL3 GTPBP1 SLC38A5 PIEZO1 PPP1R16B SEPTIN9 MRPL44 SIK3 PRDM2 RANGAP1 PPP1R37 DCAF17 HEATR3 EFNA1 PREPL SUPV3L1 PAQR5 HCFC2 MOGS VCAM1 DUSP5 KLHL42 PSMB7
PLEKHO1 AKIRIN1 HELZ2 PCDHA5 ACBD6 KCNK3 SMARCA1 RNF31 ZNF805 PITPNM2 EIF3M ATP2A2 CDV3 ADIPOR2 SF3A3 TSFM PRR3 CD9 SLC50A1 WDTC1 WDR59 ONECUT2 SYT7 HNRNPUL1 GMEB2
MAST3 BLTP3A GNL3 LYSMD3 ENSG00000286235 TRPS1 NEURL1B SEL1L3 RELT HMGXB3 BIRC2 RHOG MSANTD7 ZCCHC3 SHC1 MON1A ARF6 CCDC127 ZNF292 TYK2 TRIO RPN1 GFPT2 USP11 CWF19L1
PTHLH ABHD17B POM121 SYDE1 NELFCD TMEM184B ARID1B PRKAR2A YAF2 TNS2 DAG1 MYCL NHSL3 AP2B1 PTK2B YJU2 EIF2S2 SLC25A39 SGPP1 DPP9 CMTM4 DCTN5 ENSG00000284292 PSMD3 STAU1
CMIP PHGDH THY1 TNXB NT5DC2 TRAPPC14 EPHB4 DNAJB14 TSSK6 TRAK1 WDCP TCF3 EPS8L2 STK4 PPP6R3 EP300 WARS1 FCF1 KCNJ2 TANC1 REV3L GORASP2 ZNF587B ZMIZ1 ATXN1
SACS TFDP2 VEGFB ARHGAP35 CTDSP2 DDHD2 MLLT10 CHD8 DEXI MYO5A PKN2 PLXNB2 SEMA6D TTLL4 TRMT6 DLK2 RAB3A ELOVL1 MBTPS2 METTL16 SACK1G FOXRED1 SKI GREB1L TSEN34
KCNH2 SNU13 CDC42EP2 MOXD1 RAB11FIP2 LUZP1 MTCL1 NFYA HEXA MKI67 ITM2B PPP1R1B ERAP1 GCOM1 SRI PLAU VPS28 THTPA COX19 AHDC1 SUPT5H CNOT6 GABARAPL1 KDM3A PXN
AFDN ARFIP1 PFKM CHTF8 SLC12A7 TFG SLC29A2 SLC25A13 RBM24 FAM110A BACH2 SIRT3 ASTN2 SLC19A1 LONRF1 KITLG LARP4B EMSY PAFAH1B3 PPM1D PDCD4 GMPS IBA57 PFAS TMBIM1
LTBP2 MCFD2 WDR43 ZNF827 CD2AP MCM4 MED12 RNH1 FAU ZNF687 PLAA ADD1 KCTD10 TOB2 LDHA CIT PSKH1 SREBF1 PARP9 MON1B AP3S2 PTPN11 PTPN14 SLC5A6 CARM1
DDB1 ARID4A GOLIM4 FZD5 GANAB FEM1C CC2D1B PIP4P1 KRAS CAPNS1 SESN3 CDC37L1 SEC24C PLOD3 XYLT2 DNAJC8 ORC6 KRT18 SEPTIN2 OCRL MRPS2 ZNF513 TAF5 FAM177A1 RPA1
OTUD5 PKP3 TARS2 KPNA4 MOB4 NLGN2 NUCB1 TGFBR2 TM9SF3 FLYWCH1 CDC14B PPARA IER3 FMNL1 CPT1A CNOT6L INF2 PDE4B RAB4B IDH1 RBL1 MAPK1IP1L DNAJB6 KANSL1 NIN
RBPMS2 TCFL5 ZNF844 ESYT1 CELSR3 PPP4C SRSF9 HOOK1 CHMP7 DAGLA RSBN1L ASB4 PPP1R2 UBAP1 GPR27 IRAK1 ZDHHC3 LRRK1 TIMELESS PLSCR4 TNFAIP1 AXL TBX2 IFRD2 PLEKHJ1
RIC8A KIF13A GABPB1 DNHD1 SYNJ1 ARMCX2 ZNF326 CELF1 SLC22A5 CAVIN1 DICER1 ARFGEF2 TEX19 FOXP4 TTBK2 SGK1 ZDHHC16 DNAJC13 QSER1 SLC7A2 RCC2 ITPR3 ATXN2L CPSF7 QSOX1
CPT2 CLEC16A ACSL1 DLD COPS6 PES1 KRT80 PRMT3 DPAGT1 UCK2 DNA2 VPS18 POLR3F DOCK6 GDI2 RMC1 COP1 CDCA8 PHLDB2 METRN FAM135A MAN2B2 BCL9L BAG3 CORO7-PAM16
ZFP36 EXTL3 NAP1L1 CNIH1 SLC7A1 LRCH4 PTPN3 PAWR AR ID1 TRIM47 DHX35 PPP1R18 CEP55 SIPA1L1 MYORG SUFU LIMD2 AMER1 MTG2 H2BC12L H3C11 TGIF2 SOCS3 ADGRE5
DEDD CDK5R1 CCAR2 TNIP2 TMEM185B EML4 CELF2 G3BP2 ZNF142 PIK3R1 GDE1 FER HYOU1 RANBP10 KAT6A TWF2 SLC4A2 UBAC2 STC2 GRB2 ITGA5 DVL1 TNFRSF12A TTL MYCBP2
SIN3B RPRD1A RRP9 DPYSL5 ZDHHC5 ANKDD1A TEAD2 EIF4EBP2 RASGEF1B ACADSB H2AC11 ZFAND3 EGLN2 XAB2 PTTG1IP COPS7B DCAF15 H1-5 ILF3 CCT6A INPP1 MADD KBTBD2 ANKRD9 ZDHHC4
IFI30 NUP205 TONSL CCDC85C IDE IPO9 CYP7B1 NEURL4 MAP3K1 SLC41A2 FSD1 PIM1 SRCIN1 EMC10 RTN4 CGGBP1 ZNF277 WIZ TMEM245 CCNF TMX3 VMA21 PARM1 TMEM63A NDUFS1
PHLDA3 NOC4L MYL12B ATP2C1 ZBTB21 MCL1 IQGAP1 MAPKAP1 BRIX1 YIPF5 STARD10 ESRP2 BECN1 SMURF2 FZD7 INIP ZCCHC2 PCNX2 RGS5 SUGP2 SEC61A1 PPWD1 DCTN1 RTL10 DPH3
OSTF1 NCOR2 PRKCE CKAP5 MAT2A MTERF3 WFS1 AHNAK2 TNRC18 GALNT13 ARHGEF37 CLCN5 PEX26 PTBP3 CTSC PGS1 ENSG00000250644 TSC22D2 UQCRC2 KLHL2 SNX4 PSMD7 ARL2BP NDST1 SEMA4G
CEP192 CECR2 FANCA OAS3 SRRM1 AIP WDR75 TOR4A TSPOAP1 GPR108 CHD3 MFHAS1 PDS5B BTRC PTGDS FASTKD2 FNIP1 PSMB10 EMD PTCH1 NUP58 PARP12 CSNK1E GRWD1 KDM2A
HACD3 SMAD2 STYX SLC17A5 WDFY2 TMEM268 IARS1 N4BP2L2 MCRS1 MEPCE MACF1 IRS1 CNN3 VEZT DRAM2 MEX3A PER1 WASF2 TUFM TSR2 ZMYND8 PAPOLG RAVER2 CUL7 ZDHHC8
CACUL1 DESI2 H3-3B PNN IL11 GPD2 SPIN1 SERINC2 MED31 KAT2A GEMIN4 FNDC3B LRP5 FURIN RIMOC1 POMGNT2 NDUFC2 RTTN PPP2R5C GARRE1 TDP2 DCTN2 LCOR ZNF609 TLK1
VPS13C TMUB1 NCKIPSD ZER1 SF3A2 RPL14 JARID2 CERCAM RTL8C SH2D2A WWC1 NAB2 WIPI2 DYNLL2 ZBED1 USP6NL SAMD8 CEP85 MINK1 FHOD1 NPTX1 DNAH10 LRRC47 RHPN2 CANX
SIPA1L3 U2SURP SLC1A5 HNRNPR SPATA13 SUPT16H QRICH1 CUL4B PLOD2 MAFK SPAST ITPR1 PDIK1L GOT1 CALB2 DHX34 MTMR3 MAPK13 ARFGEF1 GATC CYRIB DENND6A SRRT ZNF24 AKT3
CDON SPRY2 AGPAT5 ALAS1 ZNF423 ARIH2 FDFT1 RPA2 SLC6A9 GCC2 EFCAB14 NFIC ADGRA2 SDC4 CALCRL MGAT1 AGO4 FAM199X OTULIN CLU NOP2 EIF2AK4 TMUB2 RCN2 ASB1
ATAD2B TOPORS CLUH MBD2 CAMSAP3 LOXL2 TBP RSU1 ZFR ADCY6 TMEM183A RAB11FIP1 EIF5B PDHX SYNGAP1 RHOT1 SLC30A1 SERPINH1 CLINT1 EIF3H BFAR NUP153 FANCI TM4SF1 ISY1
PLCG1 PNP ABRAXAS1 LNPEP ICE1 FAM234A BAIAP3 EN2 SLC25A42 DR1 LDLR LRCH3 CCDC47 SLC2A1 SEC23A ZFTRAF1 RAB30 MESD IQGAP3 TRAPPC5 FOXK1 ZNF346 LRIG2 UBALD2 FBXL20
FBXO30 SPEG GADD45GIP1 ATXN1L MOSPD3 SMYD5 HIPK1 VAMP8 PCBP2 IGFBP2 EMC1 STX1A ELP2 AGPAT1 KCNMB4 DUSP2 SMARCA4 NR2C2 EXT2 PEG10 PRELID1 TSPAN13 HTR6 GRSF1 RAB7A
SEZ6L2 CAMTA2 KIF1A FEM1B RAB5IF ITPRID2 ID3 ZNF598 SPART PAQR9 SEC23B TPX2 MED26 KCNH6 FOXJ3 APEH WAC DHX37 SAC3D1 CDT1 NTSR1 VPS37C PHF5A MPDU1 PPP4R3B
AREG SLC38A10 PPIH NOC2L CCDC57 SH3BP2 EHMT1 WDSUB1 USP31 LAMB2 PAGR1 SUCLA2 HEATR5A MED13L PAFAH2 SPRY1 BCS1L PHF19 ZMIZ2 ABCC1 MAP3K11 KDM6B FAM193B PRDM4 ZNF462
DCAF8 CYFIP2 ACOT8 FHIP1B USP38 ARF3 LRATD2 DIMT1 ALKBH5

Targets supported by HITS-CLIP, PAR-CLIP, Western Blot, qCLASH, qPCR (1):
CHUK

Targets supported by HITS-CLIP, PAR-CLIP, qCLASH (317):
ABCB10, ABCF2, ABL1, ABL2, ACACA, AFG3L2, AGO2, AGO3, AGTRAP, AJUBA, ALG3, AMOTL2, ANKRD17, ANKRD52, ANP32E, ARF4, ARFGAP2, ARHGEF7, ARL2, ARL3, ARL4C, ARL8A, ARL8B, ASPM, ATP11C,
ATP1A1, ATP5F1B, ATP6V0E1, AUP1, BCL7A, BICC1, BLTP2, BNIP3, BTF3, BTG2, C11orf68, C2CD2, CAD, CALR, CAND1, CAPRIN1, CAPZA1, CARMIL1, CASC3, CBX4, CCDC50, CCDC6, CCND1, CCT3, CDC25A,
CDC42BPB, CDK9, CHD4, CHIC1, CHMP4B, CIC, CIP2A, CLSTN1, CLTC, CNNM2, COL27A1, COPG1, COX10, COX5A, CPD, CRIM1, CRKL, CRTAP, CTSA, CUTA, DCP2, DDIT4, DDX5, DIAPH1, DOCK5,
DPP8, DPYSL2, DYNC1LI2, DYRK2, E2F3, E2F5, ECPAS, EFR3A, EHMT2, EIF1AX, EIF4A2, ELL2, EMC4, EMC7, ENAH, ENSG00000254692, ENTPD7, EPG5, EPHA2, EPHB2, ERGIC3, EXOSC10, FAM91A1, FBXO21, FBXO3,
FGF2, FLNA, FMR1, FN1, FOS, FOSL1, GALNT7, GAN, GAPDH, GFPT1, GLUD1, GMFB, GNAI3, GNS, GOLGA1, GOLGA2, GSK3B, GSTP1, GTF2A1, H2BC8, H4C3, HDAC1, HECTD4, HMGA2, HNRNPDL,
HSP90AA1, HSPA8, HSPA9, IGF1R, INSIG1, INTS1, INTS4, INTU, IPO7, IPO8, ITGB4, JPH1, KCMF1, KLF10, KMT2A, LAMP1, LCMT1, LMBR1L, LOC112694756, LRRC1, LZTR1, MAP1S, MAP3K9, MAPK1, MAT2B,
MATCAP2, MIGA1, MMADHC, MMD, MOV10, MPZL1, MRPL3, MSL1, MT-CO1, MTCH2, MYBL2, MYC, MYOF, NECTIN2, NF1, NFE2L1, NFS1, NHLRC2, NIBAN2, NOL11, NOL4L, NPEPPS, NPM1, NRDC, NSD1,
NUAK2, NUCKS1, NUP188, NUP50, PABPC1, PACS1, PALM2AKAP2, PANK3, PAPOLA, PAPPA, PCNX1, PFN1, PGD, PHC3, PHF3, PHKG2, PICALM, PIGB, PLA2G15, PLEC, PLK2, PLP2, PLPP6, POLR2L, POU2F1,
PPIF, PPIL1, PPM1G, PPP2R2D, PRKACA, PRKDC, PRRC2A, RAB1A, RAB1B, RAB21, RAB2A, RAB3GAP2, RAD23B, RAPGEF1, RARS1, RASA2, RCHY1, RCOR1, RETREG2, RHOBTB3, RIC1, RNF10, RNF138, RNF213, RNF217,
RNPEPL1, RNPS1, RPL13A, RPL8, RPLP0, RPS2, RPS3, RPS6, RPS6KA3, RRAGA, RRM2B, RSF1, RTCB, RTL6, RTN3, SAV1, SCD, SDC2, SESN2, SFT2D2, SIK1, SIK2, SLC19A2, SLC25A17, SLC25A3,
SLC25A36, SLC35F5, SLC39A6, SLC44A1, SLC4A7, SLIT2, SLMAP, SMAD7, SMC3, SMIM13, SNRNP40, SRPK1, SRPRA, SSH1, ST13, STIP1, STK35, STT3B, TADA2B, TCP1, TES, TET3, TGM2, THBS1, TMED7,
TMEM167A, TNPO1, TOMM20, TOMM70, TPM3, TRAP1, TRIM28, TSLIG3A, TTLL12, TUBA1B, TUBB4B, TXNIP, U2AF2, UBA6, UBE2K, UBE2Q1, UBE3C, UBR3, UBR5, UPF1, USO1, USP12, USP22, UTP20, VAT1,
VEZF1, VIM, VMA12, WBP11, WDR19, WDR26, WDR36, WEE1, XPO6, XRN1, YOD1, YRDC, YTHDC1, YTHDF2, ZBTB37, ZC3H15, ZYG11B

Targets supported by HITS-CLIP, PAR-CLIP, qPCR (1):
CCND2

Targets supported by HITS-CLIP, Western Blot, qPCR (1):
- TAB3 (TGF-beta activated kinase 1 (MAP3K7) binding protein 3)

Targets supported by HITS-CLIP, qCLASH (122):
DNAJC10, MDH1, PM20D2, OXSR1, ATPAF1, SUGT1, KLC2, EEF2, MAGI3, ACVR1B, RPL5, DHX40, CDC23, SENP3-EIF4A1, KGD4, ROMO1, AKAP12, FUT4, TBL3, PDS5A, PKD1, CCDC80, KDM5A, TMEM178B, CNOT10,
HIC1, NAV2, AP1S1, ZNF107, DPY19L1, NBEA, SSH2, NBEAL1, BUB1, TDG, TYMS, CASP4, ADAMTS12, UBE2O, YIF1B, AIFM2, RBMS3, F8A3, IGFBP3, NARS1, EIF3L, KCTD3, ANKS1A, AMFR, KDM5D,
HNRNPA1, HNRNPA3, MMP16, SET, TIMCC, PBX3, COL4A1, EFNA5, F8A2, MED1, UGCG, KPNA3, TMF1, FN3KRP, MAEA, ENSG00000285238, TM9SF4, SMARCC1, GPX1, RAD51C, DHTKD1, IREB2, SEC13, YIPF1, ENSG00000267120,
RASA1, VPS39, TMEM87B, DCAF10, MOB1A, CSTF3, CKS1B, EIF2S3, QRICH2, SH3BGRL2, DIS3, RGPD5, DNAJC11, CMTM6, MDM2, EGR1, DNTTIP2, COG3, FSTL1, USP34, MT2A, SLK, ZBTB41, ECT2, TOP2B,
PLEKHG4, SPIRE1, KCNT2, SPCS3, DYSF, ANXA5, RGPD6, TOP2A, SMS, THOC2, AP2S1, NTRK3, P3H1, DAPK1, ENSG00000289503, RBKS, MYO5C, VPS35, HMGB2, SPR, ADAMTS3, XPC

Targets supported by PAR-CLIP (1029):
EHD1, DECR2, TSPAN33, POLR2G, ELFN2, SRP14, AL590132.1, BMP6, DDX39B, ZFP1, CARHSP1, TMEM132A, NLRP10, LRWD1, AHRR, HLA-DQA1, C1orf52, CD180, CHEK2, ENTPD1, ADIRF, RRP7A, PNPLA5, EXOC4, PBXIP1,
C9orf72, HCFC1R1, CCDC134, DOK4, KDELR2, TMEM123, SMG8, PROCR, DGUOK, CCR5, ADCK2, PLD3, SNAPC4, RIPK3, IMPDH2, KMT2E, TNIP1, TOM1, SERTAD2, FASTK, TCF19, SYNPO, POGLUT1, SPATS2L, GBA2,
KLHL21, PFN2, RPS29, GLRX2, GCNT3, YY1AP1, PHF11, MFAP1, PLK1, GSTK1, FADS3, CYREN, CALHM3, FASTKD4, PIGQ, RECQL4, PPP2R5B, GJC1, ZNF81, IL21R, ELOB, NR5A1, ZNF774, PIK3C2A, CISD3,
CKAP4, UROS, CLK4, CCDC32, TAF1D, ZNF511, PDZD4, MROH6, EIF4H, TRIM14, ARPC2, ADAMTS6, KANSL3, NUP62, C11orf58, MAP3K14, CLNS1A, NKAP, MRPL19, PROSER3, ZNF569, C12orf57, KHDRBS1, CHRNB3, SGSM3,
MRPS23, SIAH1, CNOT12, ENSA, SPINK2, MUC3A, LMAN2, RBM25, LIMD1, TENT5A, PBDC1, NTAQ1, CALM3, PCSK5, PRPSAP1, FKBP3, CYSTM1, PSMB5, SLC39A10, ARHGAP23, BRI3, CADM1, CMTM3, MRM2, CWC25,
KLC1, SEMA3A, HLA-G, ENTPD5, LOC128125816, SLC36A2, FDXR, ABRAXAS2, PRCP, ABHD8, SLC47A1, STEAP2, STMN1, RAD9A, BIRC5, HOXA10, PDE8B, TRIOBP, ZNF562, DACT2, CASP7, TMEM200A, MXD3, CREBZF, CHN1,
MKRN3, RNF207, TBC1D31, OAS1, VPS37B, MUC5B, KCTD14, ATG5, NDUFS6, PRR14, MAP7D1, KRTCAP3, KRTCAP2, TPM2, CUX1, WIPF2, PSMC4, PLA2G3, MYNN, TIMM44, ATP13A3, PISD, TESMIN, TTC7A, ARID3A,
ACTR1A, TMPRSS3, NPC1L1, CLCN7, FAM174B, SLC25A29, RFLNB, CNKSR1, GPR84, MYOCD, ARHGEF19, RAB3IL1, CD70, ARHGEF2, ATP5MC1, PLD4, TOX2, ZXDC, RTL8A, KLHL20, FICD, CD200R1, CISH, HNRNPU, AIF1L,
TFCP2, NKIRAS2, NOL8, DNAJB4, BCOR, PDP1, RAB5B, ECE1, DUSP6, PITPNB, CMTM1, FAM81A, ZMAT3, ANKLE1, ARRB2, YES1, H3C15, RNF187, CYTH4, SLC23A1, MIB1, SPINT2, MZT1, THAP6, TAF7,
N4BP3, EVPL, TMEM265, SEPTIN11, NLGN3, VWA7, TOP6BL, LYPLAL1, GPX8, MAN1B1, JADE1, TUBA1C, SPINDOC, SOWAHB, SSR1, HYCC1, RRM2, HSBP1, SAMD10, RASSF3, LCN10, LSMEM2, CTU1, TMEM190, TGFB2,
KRTAP4-1, ATP5PF, COX6B2, GGCX, CETN3, ZNF460, LEPROTL1, DIS3L2, FLVCR2, GCLM, C1orf210, COG8, PLPP3, SIX2, DAZAP2, NOA1, GSK3A, CCN1, TRIM39-RPP21, GPD1L, AJM1, RIOK2, SMARCB1, TADA1, HSPA13,
DTL, LRRC8C, EOLA2, ITGA3, STX11, NOX5, PTPRS, MMP10, DMAC2, RAB12, TRIM41, N4BP1, MBP, KCNN2, MRPL37, OPA3, PRKCH, LIG4, C12orf76, TMEM94, PALD1, CDH24, BAP1, ENSG00000274874, TLR10,
KRI1, PPP1R13L, LY75, CCR3, NDEL1, CPO, ZNF746, ZC3HAV1, SARDH, FBXL6, CEP170B, ZGPAT, RBPJ, POLD4, ZSCAN23, REL, ZBTB3, PRPF19, GPAM, SURF6, DDX27, KRT19, RASAL3, CD80, IRF6,
SLC37A4, RNASEL, ZNF706, CDCA5, ADCY10, NPY1R, ERI1, SCAND3, TMEM70, CLDND1, RPLP2, PTTG1, BSG, GRM1, AP4M1, ZNF75A, UBE2E3, SNRPA, CSNK2A2, GNA11, ATP5MC2, ZBTB38, TBCK, ECD, SYVN1,
QTRT2, PTPN2, ZNF589, LCORL, COQ10A, DNASE2, PARP16, TGFB1, SYS1, MDGA2, DKC1, BRSK1, MAP1LC3B, DNAJC9, WDR81, COMMD10, GDF15, THYN1, MAP3K13, HSPA5, ZNF429, PSMB6, ZNF619, SAT2, ETFRF1,
FAM161A, TRIM3, C1orf216, TMCO4, AL035425.2, TUSC3, TMEM139, FGFBP1, EBP, CBARP, MAGEB1, NKX1-2, TNFRSF10D, ZNF675, NHEJ1, TRIM26, STAMBPL1, ZNF717, SF3A1, MCUR1, FES, SEC22C, WDR20, RHOD, KLB,
RFC4, OAS2, TINCR, RGL2, TTC28, GOLGA8B, TRAPPC6B, FZD2, TMEM200B, DIRC1, TYMP, TNRC6A, MYEOV, RASGRP4, SFSWAP, TMBIM4, NIPAL1, ARHGAP45, SCARB1, CACNA1I, CSNK2A3, KLF9, PPP3R1, NOP14, PRSS22,
YY1, RYK, ADM2, CRK, OSR2, KLHL6, ELF3, MAPKAPK3, NXF1, SPRING1, ARC, ZDHHC24, TBKBP1, GPR183, CERS2, KCNC4, SCN1B, JAGN1, SNRPB2, IFFO1, DDIT3, IRF1, RAD54B, SARS2, GADD45B,
ERCC2, ZNF468, SACK1D, GMPR, SELENOW, TRIL, IGSF1, C15orf40, INTS15, ARHGAP24, ZNF691, ANKEF1, VCF1, MRPS14, BLCAP, MACC1, MYT1, PAFAH1B2, PRDM1, URM1, BBS7, EPHB3, TRIM54, ZNF701, MELTF,
MAX, ENO3, B3GALT6, RPRD1B, C2orf69, VPS25, CD302, CD3E, MED6, MVB12B, KLHL28, DUSP28, DNAAF3, BMPR1A, CD68, STARD7, DCTPP1, METTL13, CCDC102B, EIF3C, FUCA2, JMJD6, TMEM86B, CXADR, TFB2M,
QRFPR, MKX, C8orf90, EBNA1BP2, POLR3E, TAP1, RPL10L, TUFT1, KCTD13, POLR2A, DBN1, CAPZA2, TDRP, ANO10, CYCS, AJAP1, PIF1, HIST1H3B, DIPK2A, MANSC4, B4GAT1, RNASEK-C17orf49, HOXB5, CBX2, CIRBP,
RPL13, PCYT1A, INO80C, DTX3L, RUVBL2, CSK, SLC12A9, UNC5B, NCMAP, SLC25A20, TUBGCP4, RASSF8, OR52I2, MIER1, CHST7, SH3PXD2B, NRG1, RFNG, SLC25A33, SLX4, AZIN1, LIPG, PACSIN2, ADRA2B, NR1H4,
CXCR5, MEA1, TRADD, ZNF740, ZFPM1, KCTD1, ZNF224, PHF21A, LDOC1, TNFRSF19, HDGF, SPACA9, CDC14A, SUV39H1, ZKSCAN2, TCF20, TSEN54, ST6GALNAC6, GCLC, GALNTL6, CA2, ZNF814, TNK1, ZC3H4, BET1,
ATN1, CCNB1, CBLN2, GPC1, TEX261, ROR2, CDC37, FBXL3, TMEM179B, GLA, KCTD2, ZNF391, KIFC2, EPN1, ZC3H12A, NUDCD1, PDE4D, HES4, ANO6, RUNX3, NUCLEOLIN, VPS26C, NUF2, COPZ1, TESK1,
ISY1-RAB43, RTN4RL2, RPL35, GPR83, DSE, PARD6B, HAUS5, RUNX1, TP53I11, SQSTM1, KCNH3, EPS15L1, ANAPC13, MGST1, PSMA7, VPS51, AP1S3, TRIM58, ZNF503, TBC1D5, CLN6, OGFR, C19orf48P, RAB11FIP5, ARHGAP27,
PID1, OSBPL2, NUP37, RIMKLB, HK2, SLC39A7, SLC33A1, PABPC4L, ALDH6A1, CD58, OTOP2, ZNF880, SGO1, H3C10, STPG2, PAK6, IRF5, MTA2, DAZAP1, LGMN, CLSPN, PNMA5, HOXC13, CLDN12, ENSG00000204422,
EXPH5, MPHOSPH6, CYTH2, ASNSD1, HIST1H3C, AKAP17A, ZNF672, SLC22A31, ROGDI, NDUFS7, FOXO3, NRIP3, HMGCR, UNG, ANTKMT, DCLK2, PHACTR2, CIROP, SIGMAR1, NFKBIA, TIMM10B, HIF1A, ALDH3B1, SFPQ, TUBGCP6,
C20orf96, CDK4, PLCD3, APLN, RGS9, HTATIP2, LENEP, ZNF551, MAZ, SIM2, HOXB7, ZFP3, NGEF, ABHD15, NSDHL, RNF4, MEX3C, TRIM4, BRAT1, PAX2, STING1, HDDC2, TYW3, BCL11A, DNAJC16,
PARP1, SGPP2, NRP1, AEBP2, WDR77, LIMK1, FKBP11, DNAJB2, NKX2-1, USP44, INPP5E, LOC114841035, AIMP1, ANAPC2, PRCC, NMU, SLC35G1, SPON2, RYR1, CYC1, CDR2, CWC15, TMEM53, DNAL4, LTA,
ARHGEF6, TBC1D8, MYLK3, TDRD9, TIGAR, ERBB2, DHRS12, LLGL1, LAS1L, CUEDC2, SNAPC2, UBB, FRG1, BTLA, ZNF266, RBM6, SPRED3, PLCXD2, IPO4, KLF16, TTC14, MYG1, DHPS, BBS9, CAV2,
ENSG00000286268, RRBP1, SLC29A3, PRPS1, JCAD, SCNM1, CLDN4, BAAT, SCN4A, PDCL, DNAI7, STRADB, XRCC3, ZNF628, PSMD13, TRIM29, APTX, AOC3, TAB2, GINS1, AIFM1, POLR1G, ALG11, TMEM41A, ADAT3,
PIGG, TYW2, CHRNA7, CD4, NACA, CAPN10, RBM19, CDK2AP2, RPS6KA1, L2HGDH, NECTIN1, NCSTN, ATXN3, ATP5F1D, CNOT3, LRPAP1, TBX18, ADAM15, SELENOS, CD209, TMEM39B, ZNF480, MIEF2, ADM5, ZNF254,
MOB3A, ZNF397, SACK1A, ZNHIT6, CHKB, USF2, CDC34, ZKSCAN3, CEP63, RBL2, MT-ND2, CD2BP2, PPFIA3, ARHGEF5, SYBU, POLL, MAPK6, CES2, CD48, SWAP70, DSTN, HAS3, ADORA2A, TELO2, NHSL1,
ATP5F1C, GJB3, CCDC63, GPATCH2, DCBLD1, MRPL21, GOSR2, FKBP1C, TAX1BP1, KSR1, HOXD13, RAB11A, ZC3HC1, MUS81, MTFR2, STMP1, KIFC3, GTPBP2, KICS2, KY, MED21, KIAA0319L, SLC39A3, TMEM216, C6orf47,
C9, OPRD1, GMIP, RELB, SLC30A10, SLC7A4, AMMECR1, TNFRSF18, DCXR, SYTL1, LCK, UFD1, CLMN, BCL7B, RNF111, PIGW, MYO1G, HSF5, C1QTNF6, SDE2, RPS13, EXD3, NEU3, CDH18, LHFPL6,
SMTN, PIK3CD, GAR1, CAPS, MSX1, WDR45, PITPNM1, ARMC10, CCNG2, UFC1, COQ4, TMC4, CA4, WBP2, DSC3, RNF229, ATP6V0E2, MYO1E, KCNV2, LITAF, GUCA1B, PANK2, PA2G4, SUMO3, POLA2,
SNRPF, TXN2, LY9, LAMP3, CENPO, PDSS1, AAR2, PLCL2, NPW, AEN, SVIP, HS3ST1, CEACAM1, SIGIRR, EBPL, GDPD3, CXCL10, AREL1, CPM, RNF220, ORAI1, B4GALT2, WDR4, TUBA4B, RMI2,
HINT1, CHURC1, RBPMS, ZNF625, NABP2, BTBD2, FILIP1L, SELENOI, CD226, LIF, CLDN11, PPP1CA, CRIP2, CCNL1, SBNO2, ARMC7, SH2D4A, SHROOM1, ZNF506, NINJ1, HAMP, GCHFR, NGRN, NDUFS2, C5AR1,
WDR82, SIVA1, CYB561D1, SKIC3, TNFAIP2, TMCO1, LGR6, ARL1, RPL10, BRD8, MEGF6, CRCT1, MCTP1, PKMYT1, PIM2, TCF7, PARD6G, PARP10, DUOXA2, H3C12, SNAP47, SNX18, DOHH, MS4A1, MICB,
HES6, GAS2L1, BCL2L1, ATP5MF, IL27RA, RIN3, IQCB1, TNS3, RNF7, USP21, SBF1, FCHSD1, CLDN7, PPIA, RPL37, C2orf42, TMEM11, EXOC3, NUP43, PIWIL1, PRSS56, F2R, THAP5, GPS1, VCL,
SAMSN1, RARS2, MXD1, PUS3, CLDN15, RPL7A, CFL1, IER5L, TMPRSS6, ARHGAP4, ZNF678, SSPN, TFDP1, MRPS35, EFCAB13, RBM4, BCL2L11, ZNF555, FPGS, CDC123, ZNF384, NUDC, FOXM1, RNF38, HDIP1,
ZNF707, ELOA, IGF2BP2, ADA

Targets supported by PAR-CLIP, qCLASH (22):
- RPS24 (ribosomal protein S24)
- IFT70B (intraflagellar transport 70B)
- SECISBP2 (SECIS binding protein 2)
- NAA30 (N-alpha-acetyltransferase 30, NatC catalytic subunit)
- HGS (hepatocyte growth factor-regulated tyrosine kinase substrate)
- BCCIP (BRCA2 and CDKN1A interacting protein)
- RPL37A (ribosomal protein L37a)
- PAPSS2 (3'-phosphoadenosine 5'-phosphosulfate synthase 2)
- RTF2 (replication termination factor 2)
- MT-ND5 (mitochondrially encoded NADH dehydrogenase 5)
- PSMB2 (proteasome 20S subunit beta 2)
- SMPD4 (sphingomyelin phosphodiesterase 4)
- DOCK10 (dedicator of cytokinesis 10)
- SRGAP2C (SLIT-ROBO Rho GTPase activating protein 2C)
- PIGU (phosphatidylinositol glycan anchor biosynthesis class U)
- TNIK (TRAF2 and NCK interacting kinase)
- COL4A5 (collagen type IV alpha 5 chain)
- CCDC9B (coiled-coil domain containing 9B)
- RLIG1 (RNA 5'-phosphate and 3'-OH ligase 1)
- ZFP36L1 (ZFP36 like 1 zinc finger CCCH-type)
- MMP15 (matrix metallopeptidase 15)
- MTMR2 (myotubularin related protein 2)

Targets supported by qCLASH (57):
APRT, ARL6IP1, ATAD5, ATP5MG, ATP6V0D1, BAX, C5orf15, CCBE1, CD55, CHD1, CLDN1, COL11A1, COPS3, COXFA4, CRYBG3, DAPP1, EEF1B2, EIF1B, EXOSC1, FTL, GATD3, GGNBP2, GPSM1, GUCA1C, IFNGR1,
IGBP1, KIAA1586, LGALS1, LYPLA1, MORC4, MOSPD2, MT-ATP6, MT-CO2, MT-CO3, MT-ND4, MUC13, NOTUM, PAX8, PHLDA1, PLCG2, PLK4, PRXL2C, PSIP1, RAC1, RPL11, RPL36A, RRP15, RSPO3, SHISA2, SLC15A2,
SOX4, SRD5A1, TBCB, USP48, ZCCHC10, ZNF354B, ZNF85

Targets supported by qPCR (2):
- WHR1 (winged helix repair factor 1)
- CHGA (chromogranin A)

microRNA: hsa-miR-15b-5p
